Sec62/Sec63 complex
Canis lupus familiaris, Gene Ontology annotations

A protein complex involved in the posttranslational targeting of proteins to the ER. In yeast, it is a tetrameric complex consisting of Sec62p, Sec63p, Sec71p and Sec72p.

Identifier: GO:0031207
Synonyms: ER protein translocation subcomplex; Sec62/63 complex
Parent terms: is a membrane protein complex; is a endoplasmic reticulum protein-containing complex; part of endoplasmic reticulum Sec complex
Aspect: cellular component
Evidence codes: IBA biological aspect of ancestor; IEA electronic annotation

Genes annotated directly (1):
- SEC63 (SEC63 homolog, protein translocation regulator): part of, IBA; IEA
